Organism: Rattus norvegicus
Source: Alliance of Genome Resources disease annotations
Evidence codes: IEA electronic annotation

Associated genes (20):
- Actn2 (actinin alpha 2): implicated via orthology, IEA based on ACTN2 (Hsa)
- Cdh2 (cadherin 2): implicated via orthology, IEA based on CDH2 (Hsa)
- Des (desmin): implicated via orthology, IEA based on DES (Hsa)
- Dsc1 (desmocollin 1): implicated via orthology, IEA based on dsc2l (Dre)
- Dsc2 (desmocollin 2): implicated via orthology, IEA based on dsc2l (Dre); IEA based on DSC2 (Hsa) | marker via orthology, IEA based on DSC2 (Hsa)
- Dsc3 (desmocollin 3): implicated via orthology, IEA based on dsc2l (Dre)
- Dsg2 (desmoglein 2): implicated via orthology, IEA based on DSG2 (Hsa), Dsg2 (Mmu); IEA based on DSG2 (Hsa) | marker via orthology, IEA based on DSG2 (Hsa)
- Dsp (desmoplakin): implicated via orthology, IEA based on DSP (Hsa)
- Gja1 (gap junction protein, alpha 1): marker via orthology, IEA based on GJA1 (Hsa)
- Il6r (interleukin 6 receptor): marker via orthology, IEA based on IL6R (Hsa)
- Jup (junction plakoglobin): marker via orthology, IEA based on JUP (Hsa)
- Lmna (lamin A/C): implicated via orthology, IEA based on LMNA (Hsa)
- Mir320a (microRNA 320a): marker via orthology, IEA based on MIR320A (Hsa)
- Pdlim3 (PDZ and LIM domain 3): implicated via orthology, IEA based on Pdlim3 (Mmu)
- Pkp2 (plakophilin 2): implicated via orthology, IEA based on PKP2 (Hsa)
- Ppp1r13l (protein phosphatase 1, regulatory subunit 13 like): implicated via orthology, IEA based on Ppp1r13l (Mmu)
- Ryr2 (ryanodine receptor 2): implicated via orthology, IEA based on RYR2 (Hsa)
- Scn5a (sodium voltage-gated channel alpha subunit 5): marker via orthology, IEA based on SCN5A (Hsa)
- Tgfb3 (transforming growth factor, beta 3): implicated via orthology, IEA based on TGFB3 (Hsa)
- Tmem43 (transmembrane protein 43): implicated via orthology, IEA based on TMEM43 (Hsa)

Further genes annotated to more specific terms (4):
Ctnna3 Ldb3 Rpsa Rpsa-ps4

Disease: arrhythmogenic right ventricular cardiomyopathy
An intrinsic cardiomyopathy that is characterized by hypokinetic areas involving the free wall of the right ventricle, with fibrofatty replacement of the right ventricular myocardium, with associated arrhythmias originating in the right ventricle and limited or no involvement of the left ventricle.
Identifier: DOID:0050431
Synonyms: Arrhythmogenic Right Ventricular Cardiomyopathy Dysplasia; Arrhythmogenic Right Ventricular Dysplasia; ARVC; ARVD; ARVD-C; CARDIOMYOPATHY, ARVC
Parent terms: is a intrinsic cardiomyopathy; is a congenital heart disease
Child terms with annotated genes: catecholaminergic polymorphic ventricular tachycardia 1 (1); myofibrillar myopathy 1 (2); Naxos disease (2); arrhythmogenic right ventricular dysplasia 14 (1); arrhythmogenic right ventricular dysplasia 1 (1); arrhythmogenic right ventricular dysplasia 5 (3); arrhythmogenic right ventricular dysplasia 8 (1); arrhythmogenic right ventricular dysplasia 9 (1); arrhythmogenic right ventricular dysplasia 10 (1); arrhythmogenic right ventricular dysplasia 11 (1); arrhythmogenic right ventricular dysplasia 12 (1); arrhythmogenic right ventricular dysplasia 13 (1)
